# mmu-miR-212-5p

Organism: Mus musculus
Source: DIANA-TarBase v9

Targets supported by HITS-CLIP (3):
Afg1l, Nfya, Pkp1
